craniofacial abnormalities; growth disorders; learning disorders; syndrome
Homo sapiens, Harmonizome dataset GAD Gene-Disease Associations

disease cluster belonging to disease group developmental (Genetic Association Database)

Set type: disease
Association: gene-disease associations curated from genetic association studies
Measurement: genetic association by data aggregation from genome-wide association and other genetic association studies

Genes (14):
ADAP2, ATAD5, CRLF3, DPRXP4, LOC400590, LOC646021, LOC646030, LRRC37B, NF1, RNF135, RPS17P3, SH3GL1P2, SUZ12P1, TEFM
